Set: sarcomatosis
Species: Homo sapiens
Database: Harmonizome dataset DISEASES Text-mining Gene-Disease Association Evidence Scores
Description: A sarcoma that results_in the formation of numerous sarcomas or located_in various parts of the body. (Human Disease Ontology, DOID_7615)
Set type: disease
Association: gene-disease associations from automated text-mining of biomedical literature
Measurement: association by text-mining

Genes (16):
- IGHG2 (immunoglobulin heavy constant gamma 2 (G2m marker))
- CREB3L1 (cAMP responsive element binding protein 3 like 1)
- ATF1 (activating transcription factor 1)
- FMN1 (formin 1)
- EWSR1 (EWS RNA binding protein 1)
- TERT (telomerase reverse transcriptase)
- PRSS3 (serine protease 3)
- GLS (glutaminase)
- TES (testin LIM domain protein)
- GLS2 (glutaminase 2)
- HMGA2 (high mobility group AT-hook 2)
- APOLD1 (apolipoprotein L domain containing 1)
- HSP90AA1 (heat shock protein 90 alpha family class A member 1)
- WT1 (WT1 transcription factor)
- PCNA (proliferating cell nuclear antigen)
- CSF2 (colony stimulating factor 2)
